# autosomal recessive spinocerebellar ataxia 18

Organism: Rattus norvegicus
Source: Alliance of Genome Resources disease annotations
Evidence codes: IEA electronic annotation

An autosomal recessive cerebellar ataxia that is characterized by delayed psychomotor development, severely impaired gait due to cerebellar ataxia, ocular movement abnormalities, and intellectual disability and that has material basis in homozygous mutation in the GRID2 gene on chromosome 4q22.

Associated genes (1):
- Grid2 (glutamate ionotropic receptor delta type subunit 2): implicated via orthology, IEA based on GRID2 (Hsa), Grid2 (Mmu)

Identifier: DOID:0080042
Synonyms: SCAR18
Parent terms: is a autosomal recessive cerebellar ataxia
